NADP+ metabolic process
Pseudomonas aeruginosa PAO1, Gene Ontology annotations

The chemical reactions and pathways involving nicotinamide adenine dinucleotide phosphate (NADP+), a coenzyme that interconverts with its reduced form, NADPH, in many redox and biosynthetic reactions.

Identifier: GO:0006739
Synonyms: NADP (oxidized) metabolic process; NADP (oxidized) metabolism; NADP (reduced) metabolic process; NADP (reduced) metabolism; NADP metabolic process; NADP metabolism
Parent terms: is a purine nucleotide metabolic process; is a nicotinamide nucleotide metabolic process
Child terms with annotated genes: NADPH regeneration (10); NADP+ biosynthetic process (3); NADP+ catabolic process (1)
Aspect: biological process
Evidence codes: IEA electronic annotation

Genes annotated directly (1):
- sth (soluble pyridine nucleotide transhydrogenase): involved in, IEA

Further genes annotated to more specific terms (14):
PA1572, PA1823, PA3088, PA4149, PA5439, pgl, pntAA, pntB, ppgL, rpe, rpiA, tal, tktA, zwf
